# Diastrophic dysplasia

Organism: Homo sapiens
Source: Enrichr library Jensen DISEASES
Set type: genes associated with a disease
Resource: http://diseases.jensenlab.org/

Genes (20):
CANT1, COL9A2, COL9A3, COMP, FOXI1, GPC6, MATN3, RPS14, SLC13A1, SLC13A3, SLC13A4, SLC26A1, SLC26A11, SLC26A2, SLC26A3, SLC26A4, SLC26A6, SLC26A7, SLC26A8, SLC26A9
